# mesenchymal cell proliferation

Organism: Homo sapiens
Source: miEAA, miRPathDB GO Biological process mature

microRNAs (21):
- hsa-miR-203a-3p
- hsa-miR-205-5p
- hsa-miR-29b-3p
- hsa-miR-34b-5p
- hsa-miR-21-5p
- hsa-miR-624-3p
- hsa-miR-4791
- hsa-miR-101-3p
- hsa-miR-200b-3p
- hsa-miR-33b-5p
- hsa-miR-200c-3p
- hsa-miR-145-5p
- hsa-miR-3201
- hsa-miR-34a-3p
- hsa-miR-744-5p
- hsa-miR-451a
- hsa-miR-155-5p
- hsa-miR-487b-3p
- hsa-miR-429
- hsa-miR-140-5p
- hsa-miR-199a-5p
